GO term: cell proliferation involved in outflow tract morphogenesis
Species: Mus musculus
Database: Gene Ontology annotations
Description: The multiplication or reproduction of cells, resulting in the expansion of a cell population that contributes to the shaping of the outflow tract.
Identifier: GO:0061325
Parent terms: is a cell proliferation involved in heart morphogenesis; part of outflow tract morphogenesis
Aspect: biological process
Evidence codes: IMP mutant phenotype

Genes annotated directly (2):
- Hand2 (heart and neural crest derivatives expressed 2): acts upstream of or within, IMP (occurs in outflow tract) PMID:20144608
- Pitx2 (paired-like homeodomain transcription factor 2): acts upstream of or within, IMP (occurs in outflow tract) PMID:16836994
